Gene set: PMC5312405-oncotarget-07-60609-s002.xlsx-C Vs N up-External Database
Species: Homo sapiens
Database: Enrichr library Rummagene signatures
Study: PMC5312405
Set type: gene sets mined from supplementary tables of open-access papers
Resource: https://rummagene.com/

Labelled up (59):
- SPATA6 (spermatogenesis associated 6)
- PQBP1 (polyglutamine binding protein 1)
- PIP5K1A (phosphatidylinositol-4-phosphate 5-kinase type 1 alpha)
- MBD1 (methyl-CpG binding domain protein 1)
- ATP6V0B (ATPase H+ transporting V0 subunit b)
- INO80D (INO80 complex subunit D)
- TRIM3 (tripartite motif containing 3)
- SULT2B1 (sulfotransferase family 2B member 1)
- GAS2 (growth arrest specific 2)
- YME1L1 (YME1 like 1 ATPase)
- RNF7 (ring finger protein 7)
- CAPZA2 (capping actin protein of muscle Z-line subunit alpha 2)
- COMMD2 (COMM domain containing 2)
- SPCS2 (signal peptidase complex subunit 2)
- GPR85 (G protein-coupled receptor 85)
- CLTA (clathrin light chain A)
- YWHAE (tyrosine 3-monooxygenase/tryptophan 5-monooxygenase activation protein epsilon)
- PHF10 (PHD finger protein 10)
- GSR (glutathione-disulfide reductase)
- RPL4 (ribosomal protein L4)
- TXNDC12 (thioredoxin domain containing 12)
- STOML2 (stomatin like 2)
- LRRC30 (leucine rich repeat containing 30)
- ZBTB18 (zinc finger and BTB domain containing 18)
- SNX2 (sorting nexin 2)
- GRPEL2 (GrpE like 2, mitochondrial)
- SYNPO2L (synaptopodin 2 like)
- H2AZ1 (H2A.Z variant histone 1)
- CDKL3 (cyclin dependent kinase like 3)
- TMEM208 (transmembrane protein 208)
- SLC39A8 (solute carrier family 39 member 8)
- OSR2 (odd-skipped related transciption factor 2)
- PDK3 (pyruvate dehydrogenase kinase 3)
- TNNI2 (troponin I2, fast skeletal type)
- CFL1 (cofilin 1)
- NFATC1 (nuclear factor of activated T cells 1)
- LMAN1 (lectin, mannose binding 1)
- ETFA (electron transfer flavoprotein subunit alpha)
- KCNS2 (potassium voltage-gated channel modifier subfamily S member 2)
- GALK2 (galactokinase 2)
- WDR12 (WD repeat domain 12)
- PSMB7 (proteasome 20S subunit beta 7)
- LBH (LBH regulator of Wnt signaling pathway)
- SRSF5 (serine and arginine rich splicing factor 5)
- ACP2 (acid phosphatase 2, lysosomal)
- BECN1 (beclin 1)
- B3GLCT (beta 3-glucosyltransferase)
- OR10G2 (olfactory receptor family 10 subfamily G member 2)
- CEP20 (centrosomal protein 20)
- TESPA1 (thymocyte expressed, positive selection associated 1)
- BTBD1 (BTB domain containing 1)
- KAZN (kazrin, periplakin interacting protein)
- HMGN3 (high mobility group nucleosomal binding domain 3)
- FMR1 (fragile X messenger ribonucleoprotein 1)
- SNX20 (sorting nexin 20)
- CCDC90B (coiled-coil domain containing 90B)
- CRHBP (corticotropin releasing hormone binding protein)
- PRPS1L1 (phosphoribosyl pyrophosphate synthetase 1 like 1)
- PCBP2 (poly(rC) binding protein 2)
